PMC5474565-onc2016488x2.xlsx-Table S8 MA9 Target Genes PCA-MLL-AF9 Target Genes In PC1 KMT2A
Homo sapiens, Enrichr library Rummagene transcription factors

Study: PMC5474565
Set type: gene sets mined from supplementary tables of open-access papers
Resource: https://rummagene.com/

Genes (48):
- NFKBID (NFKB inhibitor delta)
- MYB (MYB proto-oncogene, transcription factor)
- TLR5 (toll like receptor 5)
- IQSEC1 (IQ motif and Sec7 domain ArfGEF 1)
- CCL3 (C-C motif chemokine ligand 3)
- SLC39A14 (solute carrier family 39 member 14)
- FPR1 (formyl peptide receptor 1)
- THSD7A (thrombospondin type 1 domain containing 7A)
- DMRTA2 (DMRT like family A2)
- FGD2 (FYVE, RhoGEF and PH domain containing 2)
- KCNN2 (potassium calcium-activated channel subfamily N member 2)
- PRDM1 (PR/SET domain 1)
- NLRP3 (NLR family pyrin domain containing 3)
- ADAMTS15 (ADAM metallopeptidase with thrombospondin type 1 motif 15)
- PTPRE (protein tyrosine phosphatase receptor type E)
- MEFV (MEFV innate immunity regulator, pyrin)
- HK3 (hexokinase 3)
- ASPM (assembly factor for spindle microtubules)
- SERPINB2 (serpin family B member 2)
- NCF2 (neutrophil cytosolic factor 2)
- FOXD1 (forkhead box D1)
- FOXP2 (forkhead box P2)
- PHGDH (phosphoglycerate dehydrogenase)
- TRPS1 (transcriptional repressor GATA binding 1)
- SLC10A4 (solute carrier family 10 member 4)
- GFI1 (growth factor independent 1 transcriptional repressor)
- KCNQ5 (potassium voltage-gated channel subfamily Q member 5)
- ADGRL2 (adhesion G protein-coupled receptor L2)
- HLA-DMB (major histocompatibility complex, class II, DM beta)
- THEMIS2 (thymocyte selection associated family member 2)
- IRAK1BP1 (interleukin 1 receptor associated kinase 1 binding protein 1)
- CCL18 (C-C motif chemokine ligand 18)
- PNPLA3 (patatin like domain 3, 1-acylglycerol-3-phosphate O-acyltransferase)
- SOBP (sine oculis binding protein homolog)
- WT1 (WT1 transcription factor)
- SHOX2 (SHOX homeobox 2)
- ANKRD45 (ankyrin repeat domain 45)
- CCL3L1 (C-C motif chemokine ligand 3 like 1)
- FCGR2A (Fc gamma receptor IIa)
- B3GNT7 (UDP-GlcNAc:betaGal beta-1,3-N-acetylglucosaminyltransferase 7)
- CSRNP1 (cysteine and serine rich nuclear protein 1)
- CDCA5 (cell division cycle associated 5)
- SLC11A1 (solute carrier family 11 member 1)
- VLDLR (very low density lipoprotein receptor)
- ORC1 (origin recognition complex subunit 1)
- TRIB1 (tribbles pseudokinase 1)
- CCL3L3 (C-C motif chemokine ligand 3 like 3)
- VIPR1 (vasoactive intestinal peptide receptor 1)
